Gene set: Histamine Phosphate
Species: Homo sapiens
Database: Harmonizome dataset DrugBank Drug Targets
Description: A phosphate salt that is the diphosphate salt of histamine. (Chemical Entities of Biological Interest Ontology, CHEBI_51193)
Link: http://www.drugbank.ca/drugs/DB00667
Set type: drug
Association: protein-drug associations by manual literature curation
Measurement: association by literature curation

Genes (10):
- SLC22A1 (solute carrier family 22 member 1)
- SLC22A2 (solute carrier family 22 member 2)
- HRH1 (histamine receptor H1)
- SLC22A5 (solute carrier family 22 member 5)
- HRH4 (histamine receptor H4)
- HRH3 (histamine receptor H3)
- SLC22A3 (solute carrier family 22 member 3)
- HNMT (histamine N-methyltransferase)
- HRH2 (histamine receptor H2)
- CYP2C9 (cytochrome P450 family 2 subfamily C member 9)
